# guanidinoacetate methyltransferase deficiency

Organism: Rattus norvegicus
Source: Alliance of Genome Resources disease annotations
Evidence codes: IEA electronic annotation

A cerebral creatine deficiency syndrome that is characterized by severe intellectual disability, seizures, speech problems and involuntary movements, has material basis in homozygous or compound heterozygous mutation in the GAMT gene on chromosome 19p13.

Associated genes (1):
- Gamt (guanidinoacetate N-methyltransferase): implicated via orthology, IEA based on GAMT (Hsa), Gamt (Mmu)

Identifier: DOID:0050799
Synonyms: CCDS2; cerebral creatine deficiency syndrome 2; creatine deficiency syndrome due to GAMT deficiency; DEFICIENCY OF GUANIDINOACETATE METHYLTRANSFERASE; GAMT deficiency
Parent terms: is a cerebral creatine deficiency syndrome; is a movement disease; is a Language Development Disorders
